Organism: Homo sapiens
Source: ChEA3 tissue library, lymphatic
Content: genes co-expressed with the factor in samples of this tissue

Co-expressed genes (300):
EZR, FGF9, PRDM4, AC010733.5, GNA13, CCNI, PPTC7, LY9, CTD-2017C7.3, RP1-267D11.1, RNGTTP1, CCR7, PRDM2, CD55, ZHX2, OR7E26P, GPR183, EIF5AP3, NR4A2, ST6GALNAC4P1, FAM177A1P1, AC020550.7, RP4-612B18.3, RP11-688D15.2, IGLJ3,
RP11-793H4.1, REL, SOD1P1, GOLGA5P1, AC004824.1, AC004824.2, RPS12P27, APOOP3, MXI1, CYP2F2P, RP11-537I16.2, AP000936.1, P2RY10, AC017078.1, HIVEP2, KB-288A10.19, ZSCAN12P1, SCAF4, IGLV5-37, NECTIN4-AS1, SETD2, SMAD3, RP11-697E2.10, NDUFB1P2, GPBP1,
FOXP1, CTD-2370N5.3, WHAMM, AC131263.1, AC005086.2, RPLP2, DBIL5P, ARID5B, BAZ1A, ATP5MFP6, PRRC2C, KMT2E, KRTAP9-3, RAC1P7, CHRAC1, SUMO2P16, SESN3, NSD3, FAM117B, EPCIP, MTCO2P6, PATL1, TP53BP2, ZBTB21, KLF3P2,
IGLV2-18, IGHV2-26, CD83, SLC2A3, GATAD2B, TLK1, RP11-505P4.5, RP11-158M2.6, HLA-U, CXCR4, WAC, USP36, THAP2, MIMS1, AC092066.6, SLAIN2, NKRF, CD44, BACH2, RP11-284B18.3, PTP4A1, SAP18P3, RP11-712B9.6, ANKRD60, HSP90AB1,
DNAJC19P5, IGLV2-28, SFMBT1, RAB30, SPEN, MTRNR2L10, B4GALT1, AP000580.1, IGKJ5, IGKJ4, CCDC174, SERPINB9, EEF1A1P39, RP4-666O22.3, TAF3, PRPS1P2, HK2, RPL21P8, HIGD1AP17, KDM3A, RAB21, RP11-603J24.9, RP11-434C1.5, ELF1, PGBD4P5,
AC024060.1, RFX7, IGKJ3, ZSWIM6, HIVEP1, PHF20, IGHV7-34-1, RUBCN, RP11-452G18.1, IGKV2-24, ATXN7, MTCO3P10, H2AZP1, MTRNR2L2, OXSR1, CDC42SE2, RP11-213G2.3, MTRNR2L6, C12orf42, RP11-62J1.3, KMT2A, MAP3K9, FAM193A, QRSL1P3, IGKV1OR2-3,
TPT1P10, AFTPH, ZNF331, AP000593.6, RP11-397P13.6, PIAS1, SIPA1L1, SERTAD2, RARS1P1, TNFAIP6, SNRPGP9, RP11-1113L8.6, SH3KBP1, CHD2, AIG1P1, RP13-977E11.1, TENT4B, PDE4B, UBE2R2, ZNF430, ETV3, AL691477.1, TAB2, KDM6B, EVI2B,
APEX1, GLA, RP4-717I23.2, IRF4, RPL21P123, AC074338.4, SIN3A, STIM2, PINX1, DDX18, SMARCC1, NDE1, CDKN1B, DCAKD, IGLV2-5, RLF, KAT6A, DNAJB7, TMEM81, BRD10, OR7E115P, RHOH, ZBTB10, ARL14EPL, AC007347.1,
H3P38, GID4, MT1XP1, AL645728.1, BIRC3, OTUD1, ZNF394, PHACTR2P1, RNF38, RPL30, IGHVII-23-1, OTUD4, PRXL2C, MAPK1IP1L, SGTB, ZCCHC2, ATXN2, IL24, NPBWR2, SLC6A16, RUBCNL, BACH1, ETV6, RPL39P28, PIGCP1,
RP1-21O18.3, CCNT1, RP11-189G24.2, PHLPP2, TXLNG, OR2M5, STC1, PHF12, IGKV1-6, ZNF391, GALNT8, GTF3AP2, TICAM1, RP11-731J8.1, NUAK2, TAF4B, RP11-161H23.8, NIPA2, MTRNR2L8, IGKV3D-7, BRAP, IGLV11-55, CEP95, TRAJ25, MTRNR2L11,
RP5-1000K24.2, RPS25, MARK3P1, SGPP2, FAM107B, TRAV8-6, RP13-488H8.1, IGLV3-6, RNMT, KLK1, CTD-2381F24.1, TRAV36DV7, PPARD, AC018463.4, CCDC59, HEATR6, NFKB1, PELI1, EP300, GPR18, UGT8, USP24, PHF3, CTD-2547L16.3, SNX25,
FCMR, SELL, LAGE3P1, IGKV5-2, SRRM1, ZCCHC7, HMGN1P2, CTD-2007N20.1, TET2, IMMP1LP2, AC011999.1, CTD-2339M3.1, RPL23AP67, SNN, GNAS, UBALD2, SETD5, LAPTM5, TRAV12-1, NFATC2, NXPH1, BCAS2, HSPE1P2, HABP4, RP11-89K10.2

Transcription factor: ZNF165 (zinc finger protein 165)
